# Abnormal ocular motility

Organism: Homo sapiens
Source: DisGeNET, all sources
Class: Finding

Score 0.1 to 0.3 (45):
ATP1A3, KIF1A, CACNB4, CAPN1, CLCN2, COL3A1, FTL, GABRA1, GABRD, GCDH, GCH1, HTT, HOXA1, KCNJ6, KCNQ3, MECP2, PDHA1, PPP2R2B, PRNP, MASP1, PSAP, RS1, SLC18A2, ALDH5A1, PDHX,
CDK13, JRK, PEX11B, ZNHIT3, SNAP29, KIAA0586, AFG3L2, WDR45, ERLIN2, CILK1, TCTN3, NDUFA13, PNPO, ALS2, SLC52A2, ARMC9, TUBB6, SLC52A3, EFHC1, KIF7

UMLS: C0497202
